Relations of Homo sapiens INPP5A in curated interaction databases, through Pathway Commons

INPP5A interacts with AHCY (IntAct) [PMID 28877994]; ANLN (BioGRID) [PMID 31586073]; CENPM (BioGRID) [PMID 33961781]; CERS2 (BioGRID) [PMID 33961781]; CTTN (IntAct) [PMID 28877994]; DHX9 (IntAct/BioGRID) [PMID 30021884]; DUSP22 (IntAct/BioGRID) [PMID 28514442, 33961781]; FLG (BioGRID) [PMID 33961781]; H1-1 (IntAct/BioGRID) [PMID 30021884]; H1-4 (IntAct/BioGRID) [PMID 30021884]; HNRNPL (BioGRID) [PMID 28611215]; IGHA1 (IntAct) [PMID 28514442]; ISOC2 (IntAct/BioGRID) [PMID 28514442, 33961781]; ITFG2 (IntAct/BioGRID) [PMID 26186194, 28514442, 33961781]; KPRP (BioGRID) [PMID 33961781]; MAGEA3 (BioGRID) [PMID 33961781]; MED21 (IntAct/BioGRID) [PMID 28514442, 33961781]; NAPA (IntAct) [PMID 28877994]; NAPG (IntAct) [PMID 28877994]; NR2F6 (BioGRID) [PMID 33961781]; PHGDH (IntAct) [PMID 28877994]; PLEK (IntAct/HPRD) [PMID 8999861]; PLEKHA7 (IntAct) [PMID 28877994]; PPIA (BioGRID) [PMID 26186194, 28514442]; PRKN (BioGRID) [PMID 35256949].
INPP5A interacts with PRPS2 (IntAct/BioGRID) [PMID 28514442]; PSG3 (BioGRID) [PMID 33961781]; RABGGTB (IntAct/BioGRID) [PMID 26186194, 28514442, 33961781]; RCCD1 (IntAct/BioGRID) [PMID 26186194, 28514442, 33961781]; RPN1 (IntAct) [PMID 28877994]; RPRD1B (IntAct) [PMID 28877994]; RPSA (IntAct) [PMID 28877994]; RRBP1 (IntAct) [PMID 28877994]; RSPRY1 (IntAct) [PMID 28877994]; SAFB (IntAct) [PMID 28877994]; SBSN (BioGRID) [PMID 33961781]; SCN4B (BioGRID) [PMID 12930796]; SDC4 (IntAct) [PMID 28877994]; SEC13 (IntAct) [PMID 28877994]; SEC23A (IntAct) [PMID 28877994]; SEC23B (IntAct) [PMID 28877994]; SEC24C (IntAct) [PMID 28877994]; SEH1L (IntAct) [PMID 28877994]; SEMA7A (IntAct) [PMID 28877994]; SEPHS1 (IntAct) [PMID 28877994]; SEPTIN2 (IntAct) [PMID 28877994]; SEPTIN7 (IntAct) [PMID 28877994]; SERPINH1 (IntAct) [PMID 28877994]; SET (IntAct) [PMID 28877994]; SETD1A (IntAct) [PMID 28877994].
INPP5A interacts with SF1 (IntAct) [PMID 28877994]; SFPQ (IntAct) [PMID 28877994]; SGF29 (IntAct) [PMID 28877994]; SGTA (IntAct) [PMID 28877994]; SH3GL1 (IntAct) [PMID 28877994]; SH3KBP1 (IntAct) [PMID 28877994]; SHKBP1 (IntAct) [PMID 28877994]; SIPA1L3 (IntAct) [PMID 28877994]; SLBP (IntAct) [PMID 28877994]; SLC25A41 (IntAct/BioGRID) [PMID 28514442, 33961781]; SMN1 (IntAct) [PMID 28877994]; SMN2 (IntAct) [PMID 28877994]; SMTN (IntAct) [PMID 28877994]; SNRNP70 (IntAct) [PMID 28877994]; SNW1 (IntAct) [PMID 28877994]; SNX9 (IntAct) [PMID 28877994]; SORBS1 (IntAct) [PMID 28877994]; SORBS2 (IntAct) [PMID 28877994]; SPINT1 (IntAct) [PMID 28877994]; SPTAN1 (IntAct) [PMID 28877994]; SPTBN1 (IntAct) [PMID 28877994]; SQSTM1 (IntAct) [PMID 28877994]; SRC (IntAct) [PMID 28877994]; SRRM2 (IntAct) [PMID 28877994]; SRRT (IntAct) [PMID 28877994].
INPP5A interacts with SSR1 (IntAct) [PMID 28877994]; STOML2 (IntAct) [PMID 28877994]; STON2 (IntAct) [PMID 28877994]; TEAD2 (IntAct/BioGRID) [PMID 32296183]; TGM3 (BioGRID) [PMID 33961781]; TRIM67 (BioGRID) [PMID 36215168]; TTC1 (BioGRID) [PMID 26186194, 33961781]; TTR (BioGRID) [PMID 33961781]; YWHAZ (BioGRID/HPRD) [PMID 9398266]; ZG16B (BioGRID) [PMID 26186194].